otic vesicle development
Sus scrofa, Gene Ontology annotations

The process whose specific outcome is the progression of the otic vesicle over time, from its formation to the mature structure. The otic vesicle is a transient embryonic structure formed during development of the vertebrate inner ear.

Identifier: GO:0071599
Parent terms: is a sensory organ development; is a tube development; is a inner ear development; is a epithelium development
Child terms with annotated genes: otic vesicle morphogenesis (1)
Aspect: biological process
Evidence codes: IEA electronic annotation

Genes annotated directly (1):
- SOX9 (SRY-box transcription factor 9): involved in, IEA
